Organism: Homo sapiens
Source: miEAA, miRTarBase mature

microRNAs (22):
- hsa-miR-6808-5p
- hsa-miR-4768-3p
- hsa-miR-6894-5p
- hsa-miR-940
- hsa-miR-4433a-3p
- hsa-miR-6840-3p
- hsa-miR-1233-3p
- hsa-miR-1827
- hsa-miR-24-3p
- hsa-miR-6849-3p
- hsa-miR-665
- hsa-miR-6771-3p
- hsa-miR-1225-3p
- hsa-miR-4722-5p
- hsa-miR-335-5p
- hsa-miR-6807-5p
- hsa-miR-6893-5p
- hsa-miR-769-5p
- hsa-miR-4649-3p
- hsa-miR-3672
- hsa-miR-6864-3p
- hsa-miR-4786-5p

microRNA set: TCEA3
